Cell type: T cell, Peripheral blood, Melanoma
Species: Homo sapiens
Database: CellMarker 2.0
Cell Ontology: CL:0000084
Papers: Discovery of specialized NK cell populations infiltrating human melanoma metastases. JCI insight 2019 (PMID 31801909) | Pinpointing the tumor-specific T cells via TCR clusters. eLife 2022 (PMID 35377314)
Tissue: Peripheral blood
Condition: Melanoma

Marker genes (8):
- PDCD1 (programmed cell death 1): reported as PD-1; experiment (PMID 35377314)
- TNFRSF9 (TNF receptor superfamily member 9): reported as CD137; experiment (PMID 35377314)
- CD3D (CD3 delta subunit of T-cell receptor complex): experiment (PMID 31801909)
- ITGAE (integrin subunit alpha E): reported as CD103; experiment (PMID 35377314)
- CD3G (CD3 gamma subunit of T-cell receptor complex): experiment (PMID 31801909)
- CD69 (CD69 molecule): experiment (PMID 35377314)
- CD3E (CD3 epsilon subunit of T-cell receptor complex): experiment (PMID 31801909)
- ENTPD1 (ectonucleoside triphosphate diphosphohydrolase 1): reported as CD39; experiment (PMID 35377314)
